Organism: Homo sapiens
Source: Enrichr library PFOCR Pathways 2023
Set type: genes read from a pathway figure of a published paper
Resource: https://pfocr.wikipathways.org/

Genes (9):
- CRP (C-reactive protein)
- IFNE (interferon epsilon)
- IL34 (interleukin 34)
- IL4 (interleukin 4)
- IL6 (interleukin 6)
- IRF7 (interferon regulatory factor 7)
- MAPT (microtubule associated protein tau)
- TLE5 (TLE family member 5, transcriptional modulator)
- TNF (tumor necrosis factor)

Gene list: PMC7697917 F11
Study: PMC7697917
